Interleukin 4 receptor alpha (IL4R)
Therapeutic Target Database, successful target

Gene: IL4R
Synonyms: Interleukin-4 receptor subunit alpha; IL4RA; IL-4RA; IL-4R-alpha; IL-4R subunit alpha; IL-4 receptor subunit alpha; CD124 antigen; CD124; 582J2.1
Class: Cytokine receptor
Function: Couples to the JAK1/2/3-STAT6 pathway. The IL4 response is involved in promoting Th2 differentiation. The IL4/IL13 responses are involved in regulating IgE production and, chemokine and mucus production at sites of allergic inflammation. In certain cell types, can signal through activation of insulin receptor substrates, IRS1/IRS2. Receptor for both interleukin 4 and interleukin 13.

Drugs by highest clinical status
Approved: Dupilumab
Phase 3: SAR231893 (modulator); CBP-201
Phase 2a: Aerovant (antagonist)
Phase 2: PRX-321 (agonist); Altrakincept (modulator); AZD1402; SAR-156597
Discontinued in Phase 1: AMG 317 (antagonist)
Investigative: PRS-060 (inhibitor); APG-201 (antagonist)
